Regulator: Zfp473 (zinc finger protein 473)
Species: Mus musculus
Database: RegNetwork

Targets (7):
Anks3, Mzf1, Tle6, Zfp11, Zfp12, Zfp513, Zfp768
